CXCL14 (Homo sapiens): relations recorded in MSigDB transcription factor motif sets

CXCL14 has its expression controlled by AR; JUN; MAX; MAZ; MYC; MYOD1; NF1; NR3C1; PGR; PITX2; POU2F1; PPARA; PRRX2; SP1; TCF3; VDR.